Organism: Homo sapiens
Source: Harmonizome dataset GO Cellular Component Annotations 2015
Set type: cellular component

Genes (4):
- AIMP1 (aminoacyl tRNA synthetase complex interacting multifunctional protein 1)
- KARS1 (lysyl-tRNA synthetase 1)
- RARS1 (arginyl-tRNA synthetase 1)
- EPRS1 (glutamyl-prolyl-tRNA synthetase 1)

Gene list: aminoacyl-trna synthetase multienzyme complex
A multienzyme complex found in all multicellular eukaryotes composed of eight proteins with aminoacyl-tRNA synthetase activities (abbreviated as: ArgRS, AspRS, GluProRS, GlnRS, IleRS, LeuRS, LysRS, MetRS where RS is the enzyme, preceded by the amino acid it uses as a substrate) as well as three non-synthetase proteins (p43, p38, and p18) with diverse functions. Several of these subunits are known dimers, so the total polypeptide count in the multisynthetase complex is at least fifteen. All of the enzymes in this assembly catalyze the same reaction, the covalent attachment of an amino acid to either the 2'- or 3'-hydroxyl of the 3'-terminal adenosine of tRNA, but using different substrates. (Gene Ontology, GO_0017101)
Link: http://amigo.geneontology.org/amigo/term/GO:0017101
